# negative regulation of release of sequestered calcium ion into cytosol

Organism: Macaca mulatta
Source: Gene Ontology annotations
Aspect: biological process
Evidence codes: IEA electronic annotation

Any process that stops, prevents, or reduces the frequency, rate or extent of the release into the cytosolic compartment of calcium ions sequestered in the endoplasmic reticulum or mitochondria.

Genes annotated directly (1):
- FKBP1B (FKBP prolyl isomerase 1B): involved in, IEA

Identifier: GO:0051280
Synonyms: down regulation of release of sequestered calcium ion into cytosol; down-regulation of release of sequestered calcium ion into cytosol; downregulation of release of sequestered calcium ion into cytosol; negative regulation of cytosolic release of sequestered calcium ion (Ca2+); negative regulation of cytosolic release of stored calcium ion (Ca2+); negative regulation of release of stored calcium ion (Ca2+) into cytosol
Parent terms: is a regulation of release of sequestered calcium ion into cytosol; is a negative regulation of calcium ion transmembrane transport
Regulates: negatively regulates release of sequestered calcium ion into cytosol
